Disease: Warsaw breakage syndrome
Species: Rattus norvegicus
Database: Alliance of Genome Resources disease annotations
Description: A syndrome mainly characterized by severe congenital microcephaly, growth restriction, and sensorineural hearing loss due to cochlear hypoplasia and that has material basis in homozygous or compound heterozygous mutation in the DDX11 gene on chromosome 12p11.
Identifier: DOID:0060535
Synonyms: WABS
Parent terms: is a autosomal recessive disease; is a syndrome; is a Chromosome Breakage
Evidence codes: IEA electronic annotation

Associated genes (1):
- Ddx11 (DEAD/H-box helicase 11): implicated via orthology, IEA based on CHL1 (Sce), DDX11 (Hsa), ddx11 (Dre)
